# norepinephrine metabolic process

Organism: Macaca mulatta
Source: Gene Ontology annotations
Aspect: biological process
Evidence codes: IBA biological aspect of ancestor; IEA electronic annotation

The chemical reactions and pathways involving norepinephrine, a hormone secreted by the adrenal medulla, and a neurotransmitter in the sympathetic peripheral nervous system and in some tracts in the central nervous system. It is also the demethylated biosynthetic precursor of epinephrine.

Genes annotated directly (2):
- RNF180 (ring finger protein 180): involved in, IBA
- EDNRA (endothelin receptor type A): involved in, IEA

Further genes annotated to more specific terms (3):
- DBH (dopamine beta-hydroxylase)
- INSM1 (INSM transcriptional repressor 1)
- TH (tyrosine hydroxylase)

Identifier: GO:0042415
Synonyms: levarterenol metabolic process; levarterenol metabolism; noradrenaline metabolic process; noradrenaline metabolism; norepinephrine metabolism
Parent terms: is a catecholamine metabolic process
Child terms with annotated genes: norepinephrine biosynthetic process (3)
